Cell type: VendPLVAP_13, allen brain
Species: Homo sapiens
Database: Human Reference Atlas ASCT+B tables
Located in: brain
Organ: allen brain
References: Siletti, Kimberly et al. 2022. "Transcriptomic diversity of cell types across the adult human brain." bioRxiv. https://doi.org/10.1101/2022.10.12.511898; https://doi.org/10.1101/2022.10.12.511898

Gene markers (1):
PLVAP
